Organism: Mus musculus
Source: miEAA, GO Annotations indirect mature

microRNAs (8):
- mmu-miR-26a-5p
- mmu-miR-425-5p
- mmu-miR-7b-5p
- mmu-miR-17-5p
- mmu-miR-297a-5p
- mmu-miR-15a-5p
- mmu-miR-181a-5p
- mmu-miR-136-5p

microRNA set: L-serine transport (GO:0015825)
